atrial heart septal defect 1
Mus musculus, Alliance of Genome Resources disease annotations

An atrial heart septal defect type 1 associated with variation in the region 5p.

Identifier: DOID:0110106
Synonyms: ASD1; atrial septal defect 1
Parent terms: is a atrial heart septal defect
Evidence codes: TAS traceable author statement

Associated genes (4):
- avc2: implicated, TAS (avc2) PMID:20511334
- Ccn1 (cellular communication network factor 1): implicated, TAS (Ccn1<tm1Lfl>) PMID:17023674
- Ntf3 (neurotrophin 3): implicated, TAS (Ntf3<tm1Par>) PMID:8841198
- Ptcra (pre T cell antigen receptor alpha): implicated, TAS (pta) PMID:15548583
